Organism: Homo sapiens
Source: ChEA3 tissue library, prostate
Content: genes co-expressed with the factor in samples of this tissue

Co-expressed genes (300):
RIOX1, TECPR2, PDPR, RBM19, E2F4, TRIOBP, TBC1D2B, CSPG4P11, KRT18P4, GBGT1, ZFTA, ZFAT, UBE2Q2P16, GPS2, VPS11, PPP1R9B, ALPP, CCDC196, ZNF839, CSPG4, GOLGA8H, SULT1A2, RIPOR1, ACOT6, MMP25,
KRT8P47, CSPG4P13, COQ10A, CHRFAM7A, BAHD1, CARHSP1, KRT18P7, CHST4, PLA2G15, ZFP92, ULK4P2, NINJ2, RP11-106M3.2, THSD1, ULK4P1, HOXB4, AF011889.5, RRN3P2, ULK4P3, ACKR5, ADAD2, KDM8, RNF166, KRT8P50, NR2E3,
CAPN3, MAPKBP1, KRT18P60, OR5BK1P, CICP4, POM121L9P, EEF1DP7, CCDC33, KCNE5, RPL23AP11, ADAM20P1, ZSWIM9, RP11-69H7.2, CD99P1, RP11-98L12.2, FUT4, RP11-834C11.7, RP11-182J1.14, NFATC3, CHMP4A, CTD-2666L21.1, PYY2, SVIL2P, NAA60, ZNF710,
RP11-248C1.3, CASP8AP2, UBE2Q2P1, CTD-2575K13.6, TBC1D26, RP11-885B4.2, RP11-123K3.4, RP11-697N18.3, RP11-686G8.1, OR5BT1P, NLRP3P1, RP11-323I15.3, PDPK2P, BMS1P7, MYO1H, ATXN2L, FAM90A2P, LARP6, RP11-741G21.1, BDKRB2, TPTE2P5, GOLGA8M, AC073135.8, CICP6, RP11-74M13.5,
IQSEC3, PPP2R2D, ANKFN1, GOLGA2P2Y, LA16C-306E5.2, PKD1L3, BLID, RP13-33H18.1, RP11-403F21.4, SIGLEC6, RP11-64D22.5, RP11-505K9.4, GOLGA8O, AC010642.2, CLEC19A, RP11-382B18.5, AC023908.1, BPIFB9P, IDSP1, FIGNL2, BMS1P21, RP11-145E5.5, CCDC175, UBE2Q2P11, RP11-727A23.8,
CR848007.2, RP11-307N16.6, CELF6, RP11-392E22.5, PFN1P3, ZBTB32, LMOD1, ADGRG3, RP11-508N22.9, OR7E101P, PIK3R6, CSH2, ENDOU, ADAM21, WFIKKN2, GRIFIN, GLIS2, CTD-2547E10.6, AC004381.8, CLCP1, RPL13P6, RPL23AP51, LGR5, FGF10, RP11-342A23.1,
RP4-809F18.1, AC055876.1, RP11-433C9.3, LDC1P, AGAP5, RP11-193F5.4, UBE2Q2P6, RP11-566K19.5, AP002884.2, RP11-157L3.6, BMS1P3, TEX21P, RP11-506K19.1, PTP4A1P6, RP11-266K4.1, RP11-844P9.2, ALPI, AC025263.3, OR8T1P, ARSLP1, CTXND1, ANKRD18CP, RP11-407P15.1, GUCY2C, RP11-15B24.3,
RP11-100G15.10, KIZ, STAB2, EEF1DP2, GS1-600G8.4, AC016582.2, AC027682.1, CTD-2313N18.7, OR2A1, FAM90A1, RP1-172N19.1, RP11-231C14.6, RP11-403P17.5, RP11-303G3.6, REG3A, GLUD1P6, CSPG4P5, PARP4P3, MOXD2P, ZFP90, CSH1, PPP1R2P1, PARGP1, XX-FW81066F1.2, C14orf180,
GPR65, ACTG1P10, IGKJ2, ENPP7P7, FAM86KP, CSNK1G1, FDPSP7, DEFB109B, RP11-536C10.20, RP11-605P22.1, DEFB131A, ORAI3, RP11-192I24.1, RAB40AL, HOXA3, RP11-404P21.9, RP4-614O4.11, SLC6A21P, RP11-586K12.13, PTPN9, CTXN2, R3HDM2, RP11-1221G12.2, SPDYE18, RP11-252A24.2,
FRG2KP, RP5-937E21.8, TSSK1B, SAA2-SAA4, SYNM, UGT2A3, C3orf85, RP11-236F9.2, SIGLEC22P, LILRA4, SLC45A4, CLDN34, DMBT1, RP11-215A19.2, RP11-574K11.31, PGA5, FAM238A, HSFY2, ANTXRLP1, RP13-228J13.10, RP11-403I13.4, PDE4DIPP4, GANC, RP11-89K11.1, RP11-795F19.5,
RP11-402G3.5, TMEM247, SULT1A3, RP11-343C2.7, HMGN2P27, MRPS31P4, IGKJ1, MRPL35P3, TRGV1, AP005242.1, OR5E1P, PRICKLE1, OR52V1P, CHFR, BMS1P2, RP11-481L19.3, TRGV5, ABCB1, RP11-343C2.9, ANKRD62P1, AC007228.8, LZTS2, ST6GALNAC6, AL365273.1, RP11-100G15.12,
ABTB3, RP11-536C10.12, TCAF2P1, ENPP7P1, RP11-23J9.7, GS1-259H13.13, CCL27, CYP4F24P, RBMY2BP, RP11-474N8.9, LDHAL6B, ITPRIPL2, MT1A, RPSAP41, CYP2G1P, IMPA1P1, AC005779.2, RP11-848P1.9, AC093063.2, GS1-124K5.8, GS1-114I9.3, IL21, DEFB109D, CMIP, OR6E1P

Transcription factor: ZNF629 (zinc finger protein 629)
